NONHSAG014987
Homo sapiens, miEAA, NPInter mature

microRNAs (6):
- hsa-miR-31-5p
- hsa-miR-335-3p
- hsa-miR-506-3p
- hsa-miR-186-3p
- hsa-miR-324-3p
- hsa-miR-200a-5p
